Organism: Sus scrofa
Source: Gene Ontology annotations
Aspect: biological process
Evidence codes: IEA electronic annotation

Genes annotated directly (1):
- WNK4 (WNK lysine deficient protein kinase 4): involved in, IEA

Further genes annotated to more specific terms (6):
EDN1 EDNRA EDNRB KCNQ1 SLC12A3 WNK3

GO term: renal sodium ion transport
The directed movement of sodium ions (Na+) by the renal system.
Identifier: GO:0003096
Parent terms: is a renal system process; is a sodium ion transport
Child terms with annotated genes: renal sodium ion absorption (7)
